Gene set: suillin
Species: Homo sapiens
Database: Harmonizome dataset CTD Gene-Chemical Interactions
Link: http://ctdbase.org/detail.go?type=chem&acc=C061636
Set type: chemical
Association: gene-chemical associations by manual literature curation
Measurement: association by literature curation

Genes (8):
- CASP8 (caspase 8)
- BAD (BCL2 associated agonist of cell death)
- BID (BH3 interacting domain death agonist)
- CASP3 (caspase 3)
- FAS (Fas cell surface death receptor)
- CASP9 (caspase 9)
- CYCS (cytochrome c, somatic)
- FADD (Fas associated via death domain)
